Organism: Homo sapiens
Source: miEAA, NPInter mature

microRNAs (2):
- hsa-miR-330-3p
- hsa-miR-7-2-3p

microRNA set: RP11-16E18.1
